Organism: Homo sapiens
Source: UniBind robust binding sites (part 4 of 4)
Method: ChIP-seq peaks with a well-placed motif match, within 1000 bases of a transcription start site; from most of the collection's experiments

Genes with a site, most supported first, continued:
KIAA2012, ENSG00000226261, AC064836.2, RAPH1, LOC729532, NRP2, ENSG00000225216, AC007679.1, KLF7, FZD5, PLEKHM3, IDH1, RNA5SP118, UNC80, ENSG00000288732, SPAG16, ENSG00000196096, BARD1, ABCA12, LINC02862, ATIC, MREG, ENSG00000279348, LINC01963, RPL37A,
IGFBP5, TNP1, ENSG00000287498, ENSG00000233143, TNS1-AS1, ARPC2, GPBAR1, AC021016.3, USP37, CNOT9, PRKAG3, WNT6, CRYBA2, MIR3131, ABCB6, ANKZF1, ATG9A, DNAJB2, DNPEP, ENSG00000286143, OBSL1, ENSG00000231802, AC093843.1, GAPDHP49, ENSG00000278083,
MRPL44, AC073641.1, SERPINE2, MIR4439, DOCK10, ENSG00000230621, MIR5702, LOC124900533, COL4A4, COL4A3, CCL20, RN7SKP283, ENSG00000235013, SPATA3, SPATA3-AS1, HTR2B, AC017104.3, NUCLEOLIN, ECEL1, NGEF, LOC101928881, ATG16L1, USP40, ENSG00000228445, ENSG00000279218,
ENSG00000280744, LOC101927896, SH3BP4, RNU1-31P, DRC11, MLPH, ENSG00000289261, RAMP1, AC016999.1, LINC01107, ENSG00000234279, LINC01940, HDAC4-AS1, OTOS, GPC1-AS1, PPP1R7, PASK, AC114730.1, LOC124905349, FAM240C, ZCCHC3, AL034548.2, TRIB3, AL110114.1, SNPH,
STK35, ENSG00000241690, C20orf141, PTPRA, MRPS26, DDRGK1, SPEF1, ENSG00000274949, MAVS, RPL21P2, PRNP, SLC23A2, AL121890.4, PROKR2, LINC00654, GPCPD1, SHLD1, CRLS1, FERMT1, PLCB4, AL109837.3, ENSG00000234265, SPTLC3, AL050320.1, SEL1L2,
FLRT3, AL138808.1, AL049794.2, BFSP1, AL132765.2, RRBP1, RNU2-56P, LINC00652, LCDR, ENSG00000279082, LOC124904963, GZF1, CST9LP2, LINC01721, AL049594.1, ACSS1, ENSG00000212717, REM1, DEFB124, TTLL9, MIR1825, NOL4L-AS1, NOL4L, BPIFB4, AL121901.1,
CBFA2T2, CHMP4B, ZNF341-AS1, RALY, RALY-AS1, ASIP, EDEM2, UQCC1, ENSG00000204183, RPL37P1, ROMO1, NFS1, CNBD2, SLA2, SRC, BLCAP, AL031651.1, LBP, RALGAPB, ENSG00000235102, AL049812.2, ENSG00000215467, MYBL2, LINC01728, TOX2,
HNF4A, CCN5, WFDC2, RNU6ATAC38P, CTSA, NEURL2, PLTP, ZNF335, SLC35H1, LOC124904917, SLC2A10, SULF2, AL121888.2, DDX27, SNORD12, SNORD12B, ENSG00000277967, PTGIS, SLC9A8, UBE2V1, LINC01273, LINC01271, RN7SL636P, PTPN1, BCAS4,
KCNG1, RNU7-6P, ZFP64, AL109610.1, LINC01524, RPL36P1, ENSG00000197670, AL133335.2, DOK5, AL109829.1, RPS4XP3, CTCFL, RAB22A, MIR298, AL132655.2, MIR296, GNAS, ENSG00000276722, ENSG00000276859, AL389889.1, PPP1R3D, FAM217B, ENSG00000130703, LAMA5-AS1, LOC105372710,
AL357033.1, AL357033.3, SLCO4A1, GID8, PTK6, AL121829.2, SAMD10, PRPF6, HSPA13, LOC105372738, LOC105369292, AJ009632.1, USP25, AP000432.1, C21orf91, AP000477.2, AP000233.1, LOC105372753, MIR155, APP, APP-DT, RNU6-926P, ADAMTS5, LINC00161, HEMK2,
AF124730.1, BACH1-IT1, GRIK1-AS3, KRTAP13-3, ENSG00000229046, ENSG00000238220, IFNAR2-IL10RB, DONSON, ITSN1, CRYZL1, LOC124905013, AP000317.1, ENSG00000234703, CLDN14, SIM2, AP000697.1, LOC105372802, ERG, ETS2, ENSG00000237609, DSCAM-AS1, MX1, RIPK4, ENSG00000289513, ABCG1,
AP001625.1, AGPAT3, ENSG00000230061, TSPEAR, ADARB1, POFUT2, ENSG00000223768, COL18A1-AS2, PCBP3, ENSG00000205424, AP001476.3, C21orf58, PCNT, PRMT2, TUBA8, CLTCL1, ENSG00000287146, HIRA, MRPL40, ENSG00000230485, GNB1L, RTL10, ENSG00000289960, RPL8P5, COMT,
PRODHLP, SCARF2, MED15, LINC01637, AIFM3, SLC7A4, MIR649, ENSG00000291240, TUBA3GP, UBE2L3, MIR301B, MIR130B, AP000553.9, YPEL1, ENSG00000253242, ENSG00000227710, IGLV6-57, ZDHHC8BP, ZNF70, SLC2A11, AP000350.5, CABIN1, ADORA2A, SNRPD3, GUCD1,
GGT1, AL022323.4, LRP5L, HPS4, SRRD, ENSG00000226912, MIAT, Z97353.2, ENSG00000224027, ENSG00000224256, ZNRF3-AS1, C22orf31, CABP7, LIF-AS1, ENSG00000248751, RNF215, SEC14L2, LOC107985579, SEC14L4, RPL13AP26, PLA2G3, ENSG00000214125, ENSG00000213888, PISD, LOC339666,
IGLCOR22-2, RTCB, FBXO7, SYN3, TRMT112P8, RBFOX2, APOL1, MYH9-DT, TXN2, PVALB, ELFN2, AL022315.1, TRIOBP, ANKRD54, MIR658, SLC16A8, MAFF, CBY1, FAM227A, ENSG00000228274, AL021707.4, GTPBP1, AL021707.7, PDGFB, AL031590.1,
SNORD83B, MGAT3, ADSL, ENSG00000284431, SGSM3, MCHR1, ENSG00000289292, RBX1, EP300, MIR1281, TEF, TOB2, ENSG00000289841, PHF5A, DESI1, XRCC6, MEI1, SMIM45, SEPTIN3, WBP2NL, SCUBE1, EFCAB6, EFCAB6-DT, PHF21B, MIR1249,
TTLL8, TRABD-AS1, TYMP, CIMAP1B, ENSG00000251322, CNTN6, ENSG00000288831, CNTN4, EGOT, LOC124906209, ARL8B, SSUH2, AC037193.1, BRPF1, OGG1, RPUSD3, CRELD1, GHRLOS, ENSG00000276678, GHRL, ATP2B2, AC027128.1, ATG7, RN7SL147P, TIMP4,
TSEN2, NUP210, HDAC11, HDAC11-AS1, LINC00620, CHCHD4, TMEM43, GRIP2, AC087591.1, NR2C2, ENSG00000249786, BTD, MIR563, AC090946.1, AC091493.1, ENSG00000231304, UBE2E2, UBE2E2-DT, RARB, LRRC3B, NEK10, EOMES, RBMS3-AS3, RBMS3-AS2, OSBPL10,
ZNF860, MIR128-2, STAC, MLH1, EPM2AIP1, RNU6-1301P, LRRFIP2, ITGA9, MYD88, SLC22A14, SCN5A, GORASP1, TTC21A, ENSG00000284669, CSRNP1, MOBP, LOC124900557, EIF1B, ENTPD3-AS1, ZNF619, ENSG00000287415, AC099541.1, ACKR2, AC099329.2, ENSG00000290317,
AC006058.3, MIR138-1, ZNF502, TMEM42, MIR564, CLEC3B, TMEM158, ENSG00000232455, CCR2, ENSG00000251967, ENSG00000236409, KIF9, ENSG00000280173, SMARCC1, MAP4, ENSG00000164053, AC134772.1, MIR425, MIR191, NICN1, ENSG00000283189, INKA1, RBM6, SEMA3F, SEMA3F-AS1,
HEMK1, AC096920.1, CISH, MAPKAPK3, ENSG00000289504, ENSG00000273356, RNU6ATAC29P, PARP3, RRP9, ENSG00000242797, UQCC5, GLT8D1, SPCS1, ITIH4, AC097015.1, DCP1A, ENSG00000240708, CCDC66, ARHGEF3, APPL1, HESX1, RPS8P5, ENSG00000174840, AC092418.2, ENSG00000272146,
ABHD6, AC135507.1, KCTD6, AC138057.1, CEP15, PTPRG-AS1, FEZF2, RPS10P10, THOC7-AS1, RN7SL482P, TAFA4, EOGT, TMF1, FRMD4B, HMGB1P36, MIR1284, LOC105377155, EIF4E3, AC105265.3, CNTN3, ROBO1, AC099542.2, VGLL3, PPATP1, HTR1F,
LOC105377198, CGGBP1, C3orf38, RNU6-488P, ENSG00000239614, ENSG00000242911, MTHFD2P1, EPHA6, LOC124909397, ENSG00000285635, ABI3BP, RPL24, ENSG00000244119, NXPE3, RDUR, AC079382.2, DUBR, LINC00635, GUCA1C, RNU6-1236P, DPPA4, ENSG00000289358, DIMT1P1, ENSG00000240766, ABHD10,
TAGLN3, LOC105374042, CCDC80, GTPBP8, AC074044.1, RMP64, NEPRO-AS1, LOLI1, LINC02044, USF3, GRAMD1C, H2BP3, ZNF80, AC026341.1, ENSG00000242816, LINC03051, UPK1B, POGLUT1, POPDC2, GPR156, ENSG00000282950, STXBP5L, AC072026.2, FBXO40, SLC15A2,
KPNA1, LOC107984000, SEMA5B, HACD2, ENSG00000239523, ITGB5, RNA5SP137, SLC12A8, SLC41A3, LOC124909425, LOC124909426, KLF15, CFAP100, CFAP100-DT, UROC1, AC133681.1, RNU2-37P, ENSG00000244065, CFAP92, COPG1, MARK2P19, COL6A5, PIK3R4, CPNE4, ACP3,
DNAJC13, TMEM108, ENSG00000251011, ANAPC13, CEP63, ENSG00000288700, PCCB, AC096992.3, LINC01210, ESYT3, PIK3CB, AC110716.1, CLSTN2-AS1, LRRC78P, ST13P15, ENSG00000279320, ZIC4, ZIC1, AGTR1, ENSG00000242791, PFN2, LINC01998, ENSG00000278234, TSC22D2, SELENOT,
ERICH6, ERICH6-AS1, MED12L, LOC105374171, ENSG00000239443, ENSG00000242152, PLCH1, MISO1, KCNAB1, ENSG00000230457, LEKR1, LINC00880, SCHIP1, TRIM59, TRIM59-IFT80, ARL14, AC131211.1, LINC01192, SLITRK3, ZBBX, PDCD10, SERPINI1, LRRC77P, AC124893.1, ENSG00000206120,
SEC62, FHL1P1, SLC7A14, AC026316.2, LOC102724479, TMEM212, NLGN1, TBL1XR1, LOC105374235, ENSG00000237978, ZMAT3, ACTL6A, USP13, CCDC39-AS1, CCDC39, DNAJC19, AC084211.1, AC083801.2, ATP11B, ENSG00000240063, LAMP3, B3GNT5, KLHL24, YEATS2, ABCC5,
ALG3, EEF1AKMT4, EEF1AKMT4-ECE2, PSMD2, THPO, EPHB3, LINC02069, ETV5, ENSG00000226652, ADIPOQ, LOC101929106, AC022498.1, P3H2, ENSG00000223812, FGF12, LOC124906319, MB21D2, ATP13A4, ENSG00000286624, AC069421.3, AC080129.1, ENSG00000225742, ENSG00000214145, LRRC15, LOC124909475,
MIR570, LOC107984010, TNK2, ENSG00000289747, RN7SL738P, AC092933.2, PIGX, CEP19, PAK2, MELTF-AS1, ENSG00000289828, RUBCN, DRC9, RPL35A, AC139887.5, CTBP1-DT, MAEA, FAM53A, ENSG00000249673, TMEM128, ENSG00000289032, ENSG00000237170, STK32B, JAKMIP1-DT, WFS1,
S100P, ENSG00000279859, SORCS2, PSAPL1, RNA5SP152, ACOX3, TRMT44, AC105345.1, CPZ, HMX1, WDR1, ENSG00000246095, KLF17P2, CPEB2-DT, CC2D2A, ENSG00000251644, FGFBP1, MED28, MED28-DT, SLIT2-IT1, KCNIP4, RPL31P25, LINC02473, SOD3, CCDC149,
ANAPC4, SEL1L3, STIM2, STIM2-AS1, ENSG00000286321, ENSG00000276507, ENSG00000288940, PCDH7, ENSG00000251182, AC079772.1, AC016687.2, DTHD1, TBC1D1, AC021860.1, TMEM156, RNA5SP159, ENSG00000205794, RNA5SP160, SHISA3, KCTD8, ENSG00000251159, GNPDA2, GABRG1, GABRA2, ENSG00000249330,
ATP10D, ENSG00000286294, NFXL1, SLAIN2, SNORA26, DANCR, MIR4449, ERVMER34-1, RASL11B, GSX2, CEP135, EXOC1-AS1, RNU6-197P, ENSG00000269921, SPMAP2L, HOPX, IGFBP7, IGFBP7-AS1, AC111197.1, CENPC, LOC100419046, FTLP10, ENSG00000162840, ENSG00000248547, AC021146.12,
ENSG00000251685, SULT1E1, ODAM, RUFY3, AC009570.1, SLC4A4, ENSG00000249970, CXCL8, CXCL6, CXCL5, ENSG00000287037, CXCL3, EREG, PARM1-AS1, CXCL11, RPL36P8, RNU6-145P, ENSG00000233860, SOWAHB, SEPTIN11, ENSG00000289586, ENSG00000248408, ENSG00000270842, RNU6-615P, PLAC8,
ABRAXAS1, GPAT3, ARHGAP24, MAPK10, PTPN13, DMP1, SPP1, ENSG00000289034, LOC105377329, AC105445.1, ENSG00000248817, AC097520.2, GRID2, ENSG00000248511, BMPR1B, ENSG00000249599, RPL30P6, TSPAN5, ENSG00000260641, ENSG00000251437, ADH5, LOC100507053, ADH1B, DNAJB14, H2AZ1,
ENSG00000245322, ENSG00000251309, UBE2D3, ENSG00000246560, GSTCD, INTS12, CYP2U1-AS1, RPL34, RPL34-DT, KRT19P3, ELOVL6, ENSG00000288913, AC098798.1, PITX2, MIR302C, MIR302D, MIR367, MIR302A, MIR302CHG, MIR302B, ANK2, CAMK2D, AC104779.1, UGT8, NDST4,
LINC02263, METTL14, METTL14-DT, SYNPO2, USP53, ENSG00000178636, LOC124900187, MAD2L1, PRDM5, CCNA2, AC053545.1, FGF2, AFG2A, NUDT6, ENSG00000251526, ENSG00000289869, LINC02465, AC093916.1, AC115622.1, PCDH10, PCDH10-DT, PABPC4L, LINC02172, ELF2, RNU6-1074P,
RAB33B-AS1, LOC105377451, ENSG00000286320, MAML3, RPL14P3, ENSG00000196951, MGAT4D, ENSG00000280262, UCP1, NOAZFP, USP38, SMAD1-AS1, LSM6, ENSG00000279845, ENSG00000279376, FHIP1A, FHIP1A-DT, MIR4453HG, MIR4453, TMEM154, ARFIP1, TIGD4, DCHS2, GUCY1B1, AC096736.1,
GASK1B, TMEM144, SPMIP2, RAPGEF2, ENSG00000248552, ENSG00000250997, NPY5R, APELA, FAM218A, KLHL2, TLL1, DDX60L, ENSG00000249623, CLCN3, ENSG00000229204, LOC124900810, ENSG00000289508, AADAT, GALNTL6, ENSG00000286039, ENSG00000288776, LOC105377543, FBXO8, CEP44, GLRA3,
SPCS3, SPCS3-AS1, ENSG00000289149, ENSG00000249084, AGA, AC020551.1, AC108142.1, CLDN22, ING2, ING2-DT, LOC124900824, STOX2, AC074194.1, AC107222.2, IRF2, AC099343.2, LRP2BP, ANKRD37, PDLIM3, CYP4V2, FLJ38576, F11, AC109517.1, RNU6-1055P, F11-AS1,
ZFP42, TRIML2, ENSG00000250523, PLEKHG4B, LINC02982, NKD2, LINC01511, NDUFS6, MRPL36, AC025183.3, LOC124901165, ENSG00000289075, AC027343.1, CFAP90, MTRR, FASTKD3, LINC02226, MIR4458HG, AC091965.1, LOC100419318, ENSG00000279698, ROPN1L, ENSG00000250600, LINC02212, LINC02213,
ENSG00000288967, OTULIN, OTULIN-DT, MARK2P5, LOC124900945, FBXL7, RETREG1, BASP1, BASP1-AS1, LOC646012, ENSG00000250667, LINC02223, CDH18, PURPL, ENSG00000249226, ENSG00000250984, RN7SKP207, ENSG00000253940, MTMR12, ENSG00000251062, AC034232.2, AC025754.1, UGT3A2, NADK2, SLC1A3,
GDNF, ENSG00000248587, EGFLAM, LIFR, AIG1P1, LINC02104, GHR, AC008945.1, AC008875.3, ANXA2R, ANXA2R-AS1, NIM1K, CCL28, TMEM267, AC114956.3, NNT, ENSG00000248092, ISL1-DT, AC022433.1, ITGA2, ENSG00000279883, PLPP1, DDX4, ANKRD55, MAP3K1,
ACTBL2, AC008786.1, PDE4D, NDUFB4P2, AC034234.1, DEPDC1B, ENSG00000287434, ELOVL7, ERCC8, NDUFAF2, LINC02057, ZSWIM6, LINC03123, LOC105378998, IPO11, TRIM23, TRAPPC13, SHLD3, NLN, SGTB, ERBIN, LOC105379003, TILRLS, SLC30A5, MRPS27,
AC093278.2, ENSG00000249149, FOXD1, HEXB, ENSG00000249157, AC116337.3, ANKRD31, AP3B1, ARSB, ENSG00000289317, ST13P12, AC008539.1, MIR4280, CCNH, AC008525.2, ENSG00000250377, ADGRV1, AC093298.2, NR2F1-AS1, ENSG00000278905, ARB2A, ARB2A-DT, MCTP1, RFESD, SPATA9,
ENSG00000251348, MIR583, ENSG00000289337, ENSG00000249746, LNPEP, CHD1, LOC100289230, LOC105379104, GIN1, PPIP5K2, EFNA5, STARD4, STARD4-AS1, RN7SKP57, NREP-AS1, EPB41L4A, EPB41L4A-DT, CCDC112, LVRN, COMMD10, ENSG00000251311, AC114311.1, DMXL1, RNA5SP190, PRR16,
SNCAIP, ENSG00000272139, SNX24, ENSG00000279772, AC025465.3, ENSG00000250602, MEGF10, MEGF10-DT, ISOC1, FNIP1, ENSG00000273217, ACSL6, SHROOM1, GDF9, UQCRQ, LEAP2, WSPAR, SKP1, PPP2CA, MIR3661, ENSG00000272772, JADE2, C5orf24, LOC107986453, ENSG00000164616,
TRPC7, ENSG00000248351, ENSG00000289267, ENSG00000249215, SRA1, VTRNA1-3, PCDHA4, PCDHB5, PCDHB7, PCDHGA1, PCDHGA11, PCDHGC5, ENSG00000287726, ENSG00000274721, AC005592.2, ARHGAP26, KCTD16, AC008652.1, ENSG00000285605, GRXCR2, SH3RF2, LARS1, RBM27, RBM27-POU4F3, PPP2R2B,
JAKMIP2-AS1, C5orf46, ABLIM3, AFAP1L1, ENSG00000249669, MIR145, CAMK2A, SYNPO, SYNPO-AS2, LOC100419553, TNIP1, ENSG00000289970, PDGFRL2P, ATP6V1G1P5, ENSG00000253897, RN7SKP232, GRIA1, AC091962.1, GEMIN5, EBF1, LINC02202, ENSG00000249738, ENSG00000248626, ZBED8, ATP10B,
AC011363.1, AC008662.1, LOC102546299, RNU6-209P, AC114321.1, ENSG00000254297, AC008601.1, WWC1, ENSG00000254192, AC011389.2, INSYN2B, KCNIP1-AS1, RANBP17, SH3PXD2B, NEURL1B, ERGIC1, ENSG00000289493, LINC01484, CPEB4, AC011333.1, AC025752.1, ENSG00000250256, DRD1, CEP192P1, FAF2,
TSPAN17, AC113391.2, UNC5A, N4BP3, NHP2, ENSG00000289726, CLK4, ZNF354A, ZNF454, ENSG00000253144, ADAMTS2, RUFY1, HNRNPH1, MRNIP, MRNIP-DT, LOC102725231, AC008443.9, ENSG00000233937, ENSG00000287265, AL033381.3, ENSG00000289842, SERPINB1, ENSG00000271361, ENSG00000288612, RIPK1,
ENSG00000272277, TUBB2A, SLC22A23, ENSG00000270504, CDYL-AS1, RPP40, LYRM4-AS1, AL359643.2, PPP1R3G, AL136307.1, ENSG00000279368, AL031123.2, AL136361.1, ENSG00000238221, SSR1, BMP6, BLOC1S5, BLOC1S5-TXNDC5, LOC105374910, ENSG00000181355, C6orf52, SMIM13, AL022724.2, EDN1, LINC02530,
AL008729.2, ENSG00000145979, ENSG00000289257, SIRT5, CD83, ENSG00000285639, AL353152.2, ENSG00000234261, 5S_rRNA, STMND1, RBM24, ENSG00000287559, RNA5SP204, RPS12P12, TPMT, KDM1B, ENSG00000218976, AL022726.1, AL031767.1, LOC105374974, MRS2, ALDH5A1, ENSG00000288851, ARMH2, CMAHP,
ENSG00000217805, KATNBL1P5, CARMIL1, SLC17A2, H2BC6, RPS10P1, H4C5, H2AC8, H2AC10P, H2BC10, ENSG00000290789, BTN2A2, BTN3A1, BTN3A3, ENSG00000290009, ZNF204P, AL021918.3, AL009179.3, H2BC13, H2AC13, ENSG00000217862, H3C10, H4C11, H3C11, H4C13,
RNU7-26P, ZKSCAN4, PGBD1, ENSG00000225173, ENSG00000204709, ZNF311, HLA-V, HLA-J, ENSG00000237669, RNF39, FLOT1, ENSG00000272273, LINC00243, ENSG00000237923, DDR1, MUC22, C6orf15, PSORS1C2, POLR2LP1, POU5F1, HCG27, AL662844.4, ENSG00000229836, LINC01149, ATP6V1G2,
ATP6V1G2-DDX39B, NCR3, ENSG00000204422, LY6G6D, ENSG00000255552, DDAH2, SAPCD1, ENSG00000289637, HSPA1B, ENSG00000289829, ZBTB12, CFB, ENSG00000286974, PRRT1, PPT2, PPT2-EGFL8, LOC100507547, ENSG00000285085, AGER, BTNL2, HLA-DRB6, HLA-DRB1, HLA-DMB, HLA-DOA, HLA-DPA1,
RING1, ENSG00000288751, HCG25, ENSG00000289975, VPS52, RPS18, SYNGAP1, IP6K3, LEMD2, NUDT3, ANKS1A, SCUBE3, ZNF76, LOC124901310, CLPSL1, LHFPL5, SLC26A8, BRPF3, ENSG00000246982, PNPLA1, ETV7, ENSG00000224666, SRSF3, CDKN1A, DINOL,
PI16, MTCH1, CMTR1, MIR4462, BTBD9-AS1, GLO1, DNAH8, ENSG00000236355, SAYSD1, KIF6, RPL23P6, LOC105379699, LRFN2, TREML1, FOXP4, FOXP4-AS1, TFEB, PGC, ENSG00000124593, LOC124900222, RNU6-761P, ENSG00000223946, RPL7L1, PEX39, CNPY3,
ENSG00000287825, MEA1, PTK7, ENSG00000272170, CUL9, SLC22A7, CRIP3, ZNF318, DLK2, MRPS18A, SCIRT, ENSG00000271857, ENSG00000261080, ADGRF5, ADGRF1, TNFRSF21, DEFB113, TRAM2, TRAM2-AS1, GSTA5, GSTA3, ENSG00000291036, GSTA4, LOC128092246, KLHL31,
LRRC1, COL21A1, ENSG00000289911, SCAT8, ENSG00000243828, LOC124900229, AL646090.1, B3GAT2, LOC100422453, KCNQ5, MYO6, RNU6-84P, AL591030.1, HTR1B, ENSG00000230309, HMGN3-AS1, ENSG00000218748, ENSG00000279659, SH3BGRL2, ENSG00000235357, TTK, LINC02542, LOC100132659, DOP1A, ME1,
CYB5R4, SNHG5, ENSG00000220831, ZNF292, ENSG00000213204, CFAP206, ENSG00000220960, SRSF12, ENSG00000237027, ENSG00000289988, MIR4643, ENSG00000216378, GRIK2, RTN4IP1, QRSL1, LINC02532, MIR587, CD24, SEC63, NR2E1, ENSG00000287044, CCDC162P, SMPD2, PPIL6, ENSG00000286691,
METTL24, LOC105377940, SLC60A2, SLC60A2-DT, FYN, Z99289.2, LAMA4, ENSG00000288916, LINC02880, CALHM4, ZUP1, VGLL2, ENSG00000287253, GOPC, ENSG00000169075, MAN1A1, AL078600.1, ENSG00000218180, HSF2, RSPO3, THEMIS, AL034349.1, LAMA2, TMEM244, TMEM200A,
EPB41L2, ENSG00000200895, HLFP1, RBM11P1, AL591115.1, ENSG00000223586, TCF21, TARID, RN7SL408P, ALDH8A1, AL023693.1, LOC101928373, MTFR2, ENSG00000230533, ENSG00000216802, LINC01625, LINC02941, ENSG00000286452, PHACTR2, LTV1, FBXO30, EPM2A-DT, RNA5SP222, STXBP5, AL513164.1,
ENSG00000289045, KATNA1, RAET1E, RAET1L, ULBP3, IYD, ENSG00000218996, AL133260.2, ESR1, SYNE1, SYNE1-AS1, MTRF1L, RGS17, AL590867.1, SCAF8, TIAM2, TFB1M, NOX3, SNORD28B, ENSG00000288910, TMEM242, ENSG00000271040, LOC100420839, MIR7161, LPAL2,
ENSG00000286805, PACRG-AS1, AL031121.3, QKI, ENSG00000270419, ENSG00000112541, ENSG00000213536, ENSG00000231654, CEP43, ENSG00000291286, ENSG00000287594, FRMD1, ENSG00000237987, CTAGE13P, DACT2, ENSG00000225879, AL109924.4, LOC101929460, ERMARD, DYNLT2, LINC00574, PDCD2, DNAAF5, COX19, GPER1,
MICALL2, ENSG00000225981, PSMG3, AC074389.3, ENSG00000205971, NUDT1, MRM2, ENSG00000286192, EIF3B, GRIFIN, IQCE, AMZ1, SDK1, ENSG00000287541, RNF216P1, RBAKDN, TNRC18, AC092171.4, AC006483.2, RNF216-IT1, AIMP2, PMS2, RPSAP73, RPA3, UMAD1,
ENSG00000283549, PHF14, VWDE, SCIN, AC011891.2, AC011287.1, MEOX2, ANKMY2, BZW2, AGR2, LOC101927609, ENSG00000283321, TWIST1, AC003986.3, FERD3L, TMEM196, AC002480.2, IL6, SNHG26, HYCC1, SNORD65C, ENSG00000227436, FAM221A, AC006026.3, ENSG00000234999,
CBX3, HNRNPA2B1, SNX10, SKAP2, ENSG00000253552, HOXA4, HOXA10-AS, MIR196B, AC004080.2, ENSG00000243766, ENSG00000277469, ENSG00000278708, WIPF3, CRHR2, INMT, INMT-MINDY4, AC007350.1, NCAPD2P1, RN7SL132P, DPY19L1, TRGV9, ENSG00000106540, RALA, AC004837.4, AC004837.2,
AC005160.1, PSMA2, MRPL32, ENSG00000256646, AC005537.1, MYL7, YKT6, TMED4, MYO1G, LOC100419775, IGFBP3, AC073115.1, AC004870.4, LINC03211, HUS1, UPP1, FIGNL1, ENSG00000290114, DDC-AS1, ENSG00000288798, AC005999.2, ENSG00000213673, ENSG00000230564, ENSG00000239985, CCT6A3P,
GTF2IP9, VPS37D, RN7SL265P, ELN-AS1, RFC2, GTF2I, RCC1L, RHBDD2, ENSG00000289059, ZP3, UPK3B, RSBN1L, MAGI2, MAGI2-AS3, RNA5SP234, GNAI1, RN7SL35P, AC005008.2, SEMA3E, LINC03017, ELAPOR2, TMEM243, ABCB1, DBF4, SLC25A40,
AC003991.1, SLC66A2P1, ZNF804B, CDK14, AC002456.1, LINC02932, ANKIB1, KRIT1, ENSG00000285953, ENSG00000289027, GATAD1, FAM133B, AC000065.1, SAMD9, CALCR, TFPI2, ENSG00000234695, GNG11, BET1, SGCE, PEG10, PPP1R9A, PON2, MIR591, BHLHA15,
TECPR1, AC093799.1, SMURF1, MYH16, ZSCAN25, TAF6, CNPY4, MIR4658, PPP1R35, SAP25, MUC17, TRIM56, DGAT2L7P, RPSAP46, PLOD3, ALKBH4, LRWD1, MIR5090, RNU6-1136P, ENSG00000224415, ORC5, ENSG00000288914, ENSG00000289360, SRPK2, SLC26A4,
LOC124901861, LAMB1, LOC105375448, ENSG00000226965, GPR85, FOXP2, ENSG00000274606, AC002465.2, CTTNBP2, KCND2, ING3, WNT16, ENSG00000289578, PTPRZ1, ENSG00000225795, AC073323.1, GPR37, GCC1, LRRC4, ENSG00000241102, ENSG00000241573, SMKR1, UBE2H, ENSG00000244036, TMEM209,
MEST, MESTIT1, COPG2, AC234644.2, AC008264.2, ENSG00000233263, ENSG00000236386, PLXNA4, LOC100506937, AC009365.4, EXOC4, SLC35B4, TMEM140, SLC13A4, ENSG00000234658, TMEM213, KLRG2, RAB19, NDUFB2, NDUFB2-AS1, AC004918.4, SSBP1, WEE2-AS1, MGAM2, TRBV6-1,
TRBV12-2, TRBV7-9, PRSS1, PRSS2, TRBJ2-1, TRBJ2-2, TRBJ2-2P, TRBJ2-3, TRBJ2-4, TRBJ2-5, TRBJ2-6, TRBD2, ENSG00000239293, FAM131B, ENSG00000272619, TCAF1, OR2F1, OR2A15P, CNTNAP2, ENSG00000239719, ZNF282, ZNF212, ZNF783, ACTR3C, LRRC61,
ENSG00000188707, RARRES2, LOC128092247, AGAP3, H2BK1, CRYGN, ENSG00000240132, ENSG00000214106, PAXIP1, PAXIP1-DT, INSIG1, ENSG00000218672, EN2-DT, LOC389602, NOM1, DNAJB6, AC004863.1, ENSG00000279852, ERICH1, AF287957.1, CLDN23, MSRA, ENSG00000260093, AC034111.2, PRSS51,
SOX7-AS1, SOX7, TDH-AS1, FDFT1, AC069185.1, LINC03019, AC106845.1, PPM1AP1, MICU3, ENSG00000289225, AP006248.6, ENSG00000254054, AC025062.3, NAT2, PSD3, CSGALNACT1-AS1, AC105206.1, ENSG00000285881, POLR3D, MIR320A, PIWIL2, ENSG00000254064, PDLIM2, CCAR2, PEBP4-AS1,
RHOBTB2-AS1, TNFRSF10A, TNFRSF10A-DT, LOXL2-AS1, ENSG00000253535, NEFM, NEFL, DOCK5, ENSG00000287185, BNIP3L, SDAD1P1, AC011726.2, DPYSL2, PNMA2, ENSG00000253813, TRIM35, PTK2B, EPHX2, ESCO2, RNU6-1276P, RNU6-178P, RNA5SP259, EXTL3, AC131254.2, MIR3148,
LEPROTL1, ENSG00000289334, RBPMS-AS1, UBXN8, TEX15, ENSG00000253377, NRG1, POFUT3, TTI2, ENSG00000253232, ENSG00000287152, UNC5D, AC124067.2, ENSG00000254111, GOT1L1, PLPP5, AC087623.3, FGFR1, AC069120.1, TACC1, TCIM, ENSG00000239281, MIR548AO, AC009630.4, NKX6-3,
MIR4469, PRKDC, RNA5SP531, ENSG00000279881, ENSG00000253688, CLXN, PCMTD1, ENSG00000228801, RGS20, ENSG00000274310, TGS1, TMEM68, LYN, CHCHD7, PLAG1, CYP7A1, NSMAF, LOC124900267, CA8, RAB2A, ENSG00000251396, AC068389.1, NKAIN3, ENSG00000285971, AC120042.2,
TTPA, LINC01289, LINC01414, CYP7B1, AC104232.3, LINC00251, AC084082.1, ADHFE1, ENSG00000285791, AC009879.4, VCPIP1, CSPP1, COPS5, AC022874.1, LINC01603, SULF1, PRDM14, EYA1, RDH10, STAU2, UBE2W, ENSG00000258677, ENSG00000286113, ELOC, ENSG00000270866,
LINC01109, LINC01111, AC013509.1, ZFHX4-AS1, IL7, ENSG00000285744, ENSG00000261618, AC138646.1, LINC01607, LOC124902076, ENSG00000253516, ENSG00000254151, AC060765.1, CA3, LOC107986954, AC023194.3, WWP1, WWP1-AS1, MMP16, ENSG00000253553, RIPK2, PARAIL, COX6B1P6, CALB1, MIR4661,
AC104211.3, RBM12B, RBM12B-DT, RBM12B-AS1, AC084346.1, FSBP, DPY19L4, TP53INP1, MIR3150BHG, MIR3150A, MIR3150B, GDF6, MTERF3, PTDSS1, ENSG00000270861, RPL30, ENSG00000288752, POP1, RIDA, RNU6-914P, OSR2, AC016877.3, AC018442.2, ENSG00000253217, MIR4471,
AP003472.2, AC027373.1, ENSG00000253395, ZNF706, NACA4P, AP001208.1, LOC124902079, UBR5, RPS12P15, RNU6-1224P, ENSG00000250684, FZD6, LOC105369147, ENSG00000266289, SLC25A32, DCAF13, ENSG00000253477, ENSG00000285982, AC090802.1, ENSG00000253582, ENSG00000275905, ANGPT1, TMEM74, EBAG9UORF, ENPP2,
DSCC1, SNTB1-AS2, SNTB1, ENSG00000272502, ENSG00000253819, ENSG00000253258, ZHX1, KLHL38, AC090753.1, FER1L6-AS1, AC100871.2, ENSG00000250727, ENSG00000253227, TYW2, RN7SL329P, LOC101927657, ENSG00000253438, LOC105375754, CASC11, MIR1204, GSDMC, TMEM71, ENSG00000225259, ST3GAL1, ENSG00000261220,
ENSG00000280326, ENSG00000253266, ENSG00000280035, ENSG00000254197, ADGRB1, LY6K, LY6S-AS1, LY6L, ZNF696, ENSG00000272172, MAFA-AS1, ENSG00000255050, EEF1D, TIGD5, GFUS, ENSG00000181135, SCRIB, EPPK1, ENSG00000204791, EXOSC4, AC109322.1, ENSG00000290230, TMEM276-ZFTRAF1, TMEM276, ZNF251,
COMMD5, ENSG00000255000, RPL12P25, DMRT1, AL358976.2, ENSG00000291284, AL137071.1, GLIS3-AS1, GLIS3, ENSG00000228322, JAK2, ENSG00000236567, AL136980.1, GLDC, AL161443.1, LOC105375972, AL355672.1, LURAP1L, LINC01235, ENSG00000289185, RPL7AP47, ENSG00000288876, CER1, ENSG00000215237, ENSG00000291185,
CCDC171, LINC03041, AL450003.1, CNTLN, ADAMTSL1, SAXO1, RRAGA, DENND4C, RNU4-26P, MLLT3, FOCAD, ENSG00000277653, ELAVL2, TUSC1, IFNK, AL353746.1, AL162388.2, NDUFB6, ANKRD18B, PRSS3, UBE2R2-AS1, ENSG00000227383, SPMIP6, FAM219A, ENSG00000232983,
SIGMAR1, TESK1, ENSG00000288586, AL133410.2, AL135841.1, RNF38, ENSG00000250850, PAX5, FRMPD1, ENSG00000223716, IGFBPL1, ENSG00000291061, ENSG00000180071, ENSG00000204860, FAM240B, ENSG00000234680, MIR1299, ENSG00000184523, AL512625.2, ENSG00000232815, PTAR1, ENSG00000289159, RN7SL726P, TRPM3, CEMIP2,
AL135924.2, TMC1, GCNT1, AL161782.1, TLE1-DT, AL162726.1, RASEF, AL499602.1, FRMD3, UBQLN1, UBQLN1-AS1, NAA35, TUT7, LINC02872, ENSG00000288903, LOC105376127, ENSG00000288968, AL390791.1, S1PR3, SECISBP2, BX470209.1, LINC00484, ENSG00000290645, NINJ1, PTPDC1,
ZNF169, LINC02603, FBP2, AL807757.2, AL161729.1, ENSG00000229345, ENSG00000225194, SLC35D2, AL589843.1, ZNF510, ENSG00000235494, AL590705.1, ENSG00000254483, SUGT1P4-STRA6LP, RNU6-918P, TBC1D2, ERP44, INVS, TEX10, PLPPR1, TMEM246-AS1, ENSG00000270332, OR13C2, OR13C1P, ABCA1,
AL359182.1, CT70, ENSG00000289227, ENSG00000279609, ENSG00000234323, ENSG00000289987, AL135787.1, LRRC37A5P, RNU6-1013P, POLE3, C9orf43, ENSG00000237073, ENSG00000282897, MIR455, TNC, DELEC1, ENSG00000274755, TRIM32, ASTN2, BRINP1, CUTALP, RBM18, MRRF, PTGS1, AL162424.1,
AL359636.1, AL359636.2, PDCL, RC3H2, ZBTB6, ZBTB26, GPR21, ENSG00000225078, CRB2, MIR181A2HG, GOLGA1, GAPVD1, RN7SL30P, ENSG00000229582, AL589923.1, LOC101929116, AL356309.1, LRSAM1, RPL12, LOC102723566, AK1, ST6GALNAC6, DPM2, EEIG1, BBLN,
DNM1, CIZ1, MIR219A2HG, MIR219B, MIR219A2, MIGA2, ENSG00000204055, ENSG00000226355, NTMT1, GPR107, ENSG00000289226, NCS1, QRFP, FIBCD1, LAMC3, FAM78A, AL157938.4, ENSG00000288841, CFAP77, GTF3C5, LOC105376306, ENSG00000290769, RALGDS, ABO, WDR5,
ENSG00000273249, CCDC187, DIPK1B, MIR3621, RNF229, ENTPD8, MT-ND1, MT-TL1, MT-TI, MT-ND4, MT-TR, MT-TH, MT-TS2, MT-TL2, MT-ND4L, MT-ND5, ENSG00000185960, ARSF, NLGN4X, MIR4770, PNPLA4, ENSG00000285679, SHROOM2, CLCN4, ARHGAP6,
FRMPD4, AC079171.1, LINC02154, MIR6086, TCEANC, TRAPPC2, GEMIN8, MOSPD2, FANCB, PIR, ENSG00000227873, SCML2, MIR23C, RPS6KA3, PHEX, ENSG00000289084, ACOT9, KLHL15, ARX, ENSG00000233243, ENSG00000233928, AL591378.1, ENSG00000273704, LOC100420325, H2AL3,
SYTL5, RPGR, ENSG00000238123, ENSG00000289127, ENSG00000289068, AL592164.2, LINC03099, ENSG00000225238, Z93403.1, MAOB, NDP-AS1, NDP, MIR221, AC234772.2, ENSG00000270069, ENSG00000213997, JADE3, ZNF630, AC244636.3, TBC1D25, RBM3, AC115618.1, ENSG00000220125, WAS, PIM2,
KCND1, SYP, PPP1R3F, ENSG00000286181, ENSG00000290184, ENSG00000224556, RPSAP62, MAGED2, SPIN4, AMER1, AL356317.2, LAS1L, HEPH, EDA2R, OPHN1, STARD8, NALF2, MIR676, IGBP1, GDPD2, FOXO4, NLGN3, GJB1, NHSL2, ENSG00000278039,
RN7SL648P, FTX, ENSG00000277922, UPRT, ABCB7, TAF9B, ITM2A, SH3BGRL, HMGN5, ZNF711, SATL1, POF1B, Z83818.2, MIR548M, HMGB1P32, PCDH19, SRPX2, BEX1, TCEAL7, BEX3, RAB40A, FAM199X, PWWP3B, ENSG00000224816, RNF128,
MORC4, DNAAF6, NUP62CL, ENSG00000289923, TSC22D3, ENSG00000189372, COL4A5, COL4A6, KCNE5, PAK3, DCX, RNU1-57P, LRCH2, SLC6A14, SLC25A43, ENSG00000279601, RHOXF1-AS1, ENSG00000280142, LOC107985645, STAG2, XPNPEP2, BCORL1, RAB33A, ENSG00000225046, ARHGAP36,
LINC01201, RN7SL191P, ENSG00000228450, ENSG00000232787, ENSG00000228089, STK26, SMIM10, RTL8B, INTS6L, INTS6L-AS1, ENSG00000219930, FHL1, RBMX, LINC02931, Z96074.1, FGF13, FGF13-AS1, MCF2, SLITRK4, HNRNPCP10, EOLA1, ENSG00000241489, EOLA1-DT, GPR50-AS1, GABRE,
GABRQ, LOC124905237, PNCK, PLXNB3, VBP1, VAMP7, ENSG00000114374, TMSB4Y, ENSG00000290853, TTTY14

Transcription factor: TEAD4 (TEA domain transcription factor 4)
